Gene list: Negative Regulation of Interleukin-17 Production (GO:0032700)
Species: Homo sapiens
Database: Enrichr library GO Biological Process 2026
Set type: genes annotated to a Gene Ontology biological process
Resource: http://www.geneontology.org/

Genes (11):
- IL36RN (interleukin 36 receptor antagonist)
- IFNG (interferon gamma)
- IL12B (interleukin 12B)
- TNFSF4 (TNF superfamily member 4)
- NCKAP1L (NCK associated protein 1 like)
- IL12A (interleukin 12A)
- TLR4 (toll like receptor 4)
- FOXP3 (forkhead box P3)
- DDIT3 (DNA damage inducible transcript 3)
- VSIR (V-set immunoregulatory receptor)
- PRNP (prion protein (Kanno blood group))
